Organism: Homo sapiens
Source: miEAA, NPInter precursor

microRNAs (3):
hsa-mir-122, hsa-mir-421, hsa-mir-98

microRNA set: AL133458.1
